Gene list: pde4c
Organism: Homo sapiens
Source: Harmonizome dataset GeneRIF Biological Term Annotations
Set type: biological term
Association: gene-biological term associations from literature-supported statements describing functions of genes
Measurement: association by literature curation
phosphodiesterase 4C, cAMP-specific. The protein encoded by this gene belongs to the cyclic nucleotide phosphodiesterase (PDE) family, and PDE4 subfamily. This PDE hydrolyzes the second messenger, cAMP, which is a regulator and mediator of a number of cellular responses to extracellular signals. Thus, by regulating the cellular concentration of cAMP, this protein plays a key role in many important physiological processes. Alternatively spliced transcript variants encoding different isoforms have been described for this gene.[provided by RefSeq, Jul 2011] (NCBI Entrez Gene Database, 5143)

Genes (2):
PDE4A, PDE4C
